Organism: Homo sapiens
Source: DisGeNET, all sources
Class: Disease or Syndrome

Score 0.3 or more (16):
AGER, CACNA2D1, CYP17A1, GFRA1, GRM5, HMGB1, HTR2C, NTRK1, OPRM1, PRKG1, SCN9A, SCN10A, TAC1, TNF, CXCR4, GAL

Disease: Neuralgia, Supraorbital
UMLS: C0038870
